# dysostosis

Organism: Homo sapiens
Source: DISEASES (Jensen lab), knowledge channel; confidence from 1 to 5

A bone development disease that results in defective ossification of bone.

Genes annotated directly: confidence 4, UniProtKB-KW (19):
- ALX4 (ALX homeobox 4)
- ASXL1 (ASXL transcriptional regulator 1)
- CD96 (CD96 molecule)
- CYP26B1 (cytochrome P450 family 26 subfamily B member 1)
- EFNB1 (ephrin B1)
- ERF (ETS2 repressor factor)
- FREM1 (FRAS1 related extracellular matrix 1)
- IL11RA (interleukin 11 receptor subunit alpha)
- MSX2 (msh homeobox 2)
- P4HB (prolyl 4-hydroxylase subunit beta)
- POR (cytochrome p450 oxidoreductase)
- PPP3CA (protein phosphatase 3 catalytic subunit alpha)
- SEC24D (SEC24 homolog D, COPII component)
- SKI (SKI proto-oncogene)
- SMAD6 (SMAD family member 6)
- TCF12 (transcription factor 12)
- TGFBR1 (transforming growth factor beta receptor 1)
- TGFBR2 (transforming growth factor beta receptor 2)
- ZIC1 (Zic family zinc finger 1)

Genes annotated directly: confidence 5, MedlinePlus (11):
- RIPPLY2 (ripply transcriptional repressor 2)
- SF3B4 (splicing factor 3b subunit 4)
- EVC2 (EvC ciliary complex subunit 2)
- DLL3 (delta like canonical Notch ligand 3)
- GLI3 (GLI family zinc finger 3)
- HES7 (hes family bHLH transcription factor 7)
- TBX6 (T-box transcription factor 6)
- MESP2 (mesoderm posterior bHLH transcription factor 2)
- NOG (noggin)
- LFNG (LFNG O-fucosylpeptide 3-beta-N-acetylglucosaminyltransferase)
- EVC (EvC ciliary complex subunit 1)

Genes annotated directly: confidence 5, MedlinePlus | confidence 4, UniProtKB-KW (7):
- TWIST1 (twist family bHLH transcription factor 1)
- RECQL4 (RecQ like helicase 4)
- FGFR1 (fibroblast growth factor receptor 1)
- MEGF8 (multiple EGF like domains 8)
- FGFR3 (fibroblast growth factor receptor 3)
- FGFR2 (fibroblast growth factor receptor 2)
- RAB23 (RAB23, member RAS oncogene family)

Further genes annotated to more specific terms (34):
GDF3, TGFB3, TCOF1, MEOX1, CREBBP, CHRND, FLNB, GRIP1, IFT43, IFT122, AARS1, CHRNA1, MYO18B, FRAS1, FREM2, OFD1, FGF10, WDR35, CACNA1C, POLR1C, EFTUD2, GJA1, IRF6, GDF6, MYH3,
POLR1D, TGFB2, RAPSN, PORCN, CHRNG, DHODH, WDR19, SMAD3, EP300

Identifier: DOID:1934
Synonyms: dysostoses
Parent terms: is a bone development disease
Child terms with annotated genes: spondylocostal dysostosis (6); acrofacial dysostosis (3); contractures, pterygia, and spondylocarpotarsal fusion syndrome (4); Klippel-Feil syndrome (4); synostosis (50); Rubinstein-Taybi syndrome (3); focal dermal hypoplasia (1); orofaciodigital syndrome (1)
